induced systemic resistance, ethylene mediated signaling pathway
Arabidopsis thaliana, Gene Ontology annotations

The series of molecular signals mediated by ethylene (ethene) involved in induced systemic resistance.

Identifier: GO:0009866
Synonyms: ethene mediated signaling pathway (induced systemic resistance); ethylene mediated signaling pathway (induced systemic resistance); induced systemic resistance, ethene mediated signaling pathway; induced systemic resistance, ethene mediated signalling pathway; induced systemic resistance, ethylene mediated signalling pathway
Parent terms: is a activation of innate immune response; is a immune effector process; is a ethylene-activated signaling pathway; part of induced systemic resistance
Aspect: biological process
Evidence codes: IEP expression pattern; IMP mutant phenotype

Genes annotated directly (4):
- MYB72 (myb domain protein 72): acts upstream of or within, IMP PMID:18218967 | involved in, IMP PMID:19121118; IMP PMID:25138267
- BGLU42 (beta glucosidase 42): involved in, IMP PMID:25138267
- GLIP1 (GDSL lipase 1): acts upstream of or within, IMP PMID:16126835
- MKK3 (mitogen-activated protein kinase kinase 3): acts upstream of or within, IEP PMID:17369371
